Organism: Homo sapiens
Source: Gene Ontology annotations
Aspect: biological process
Evidence codes: IBA biological aspect of ancestor; IDA direct assay; IEA electronic annotation; IGI genetic interaction; IMP mutant phenotype; ISS sequence or structural similarity; NAS non-traceable author statement

Genes annotated directly (57):
- MED20 (mediator complex subunit 20): involved in, NAS PMID:11559591
- TAF9 (TATA-box binding protein associated factor 9): involved in, IDA PMID:17884155
- NFKBIA (NFKB inhibitor alpha): involved in, IEA
- MED1 (mediator complex subunit 1): involved in, NAS PMID:11559591; IDA PMID:12218053; IDA PMID:16314496
- MED26 (mediator complex subunit 26): involved in, NAS PMID:11559591
- NFKB1 (nuclear factor kappa B subunit 1): involved in, IEA
- MED23 (mediator complex subunit 23): involved in, NAS PMID:11559591
- MED28 (mediator complex subunit 28): involved in, NAS PMID:11559591
- TAF8 (TATA-box binding protein associated factor 8): involved in, IDA PMID:17884155
- MED29 (mediator complex subunit 29): involved in, NAS PMID:11559591
- TBP (TATA-box binding protein): involved in, IDA PMID:17884155; IDA PMID:33795473
- TAF4 (TATA-box binding protein associated factor 4): involved in, IDA PMID:17884155; IEA
- GTF2A2 (general transcription factor IIA subunit 2): involved in, IDA PMID:11030333
- TAF11 (TATA-box binding protein associated factor 11): involved in, IDA PMID:17884155
- MED30 (mediator complex subunit 30): involved in, NAS PMID:11559591; IDA PMID:12218053
- TAF4B (TATA-box binding protein associated factor 4b): involved in, IDA PMID:17884155; IEA
- DHX36 (DEAH-box helicase 36): involved in, IMP PMID:21993297
- MED16 (mediator complex subunit 16): involved in, NAS PMID:11559591; IDA PMID:12218053; IBA
- MED21 (mediator complex subunit 21): involved in, NAS PMID:11559591
- TAF2 (TATA-box binding protein associated factor 2): involved in, IDA PMID:17884155
- TAF12 (TATA-box binding protein associated factor 12): involved in, IDA PMID:17884155
- GTF2A1 (general transcription factor IIA subunit 1): involved in, IDA PMID:11030333
- MED17 (mediator complex subunit 17): involved in, NAS PMID:11559591; IDA PMID:12218053
- MED6 (mediator complex subunit 6): involved in, NAS PMID:11559591
- PIAS1 (protein inhibitor of activated STAT 1): involved in, IDA PMID:15280358
- MED18 (mediator complex subunit 18): involved in, NAS PMID:11559591; IBA
- NKX2-5 (NK2 homeobox 5): involved in, IEA; ISS (has input ACTC1) PMID:8900537
- MED15 (mediator complex subunit 15): involved in, NAS PMID:11559591
- HNF1A (HNF1 homeobox A): involved in, IGI with HNF1B PMID:15355349; IEA
- MED12 (mediator complex subunit 12): involved in, IDA PMID:12218053
- TAF5 (TATA-box binding protein associated factor 5): involved in, IDA PMID:17884155
- MED11 (mediator complex subunit 11): involved in, NAS PMID:11559591
- SUB1 (SUB1 regulator of transcription): involved in, IEA
- SRF (serum response factor): involved in, IDA PMID:8887666
- MED9 (mediator complex subunit 9): involved in, NAS PMID:11559591
- TAF1 (TATA-box binding protein associated factor 1): involved in, IDA PMID:17884155
- KAT8 (lysine acetyltransferase 8): involved in, IDA PMID:33657400
- TAF10 (TATA-box binding protein associated factor 10): involved in, IDA PMID:17884155
- ZNHIT1 (zinc finger HIT-type containing 1): involved in, ISS; IEA
- MED24 (mediator complex subunit 24): involved in, NAS PMID:11559591; IDA PMID:12218053; IBA
- MED8 (mediator complex subunit 8): involved in, NAS PMID:11559591
- MED19 (mediator complex subunit 19): involved in, NAS PMID:11559591
- HNF1B (HNF1 homeobox B): involved in, IDA PMID:15355349; IEA
- MED4 (mediator complex subunit 4): involved in, NAS PMID:11559591; IDA PMID:12218053
- TAF3 (TATA-box binding protein associated factor 3): involved in, IDA PMID:17884155
- MED7 (mediator complex subunit 7): involved in, NAS PMID:11559591
- TAF13 (TATA-box binding protein associated factor 13): involved in, IDA PMID:17884155
- MED10 (mediator complex subunit 10): involved in, NAS PMID:11559591
- MED31 (mediator complex subunit 31): involved in, NAS PMID:11559591
- MED27 (mediator complex subunit 27): involved in, NAS PMID:11559591
- TAF6 (TATA-box binding protein associated factor 6): involved in, IDA PMID:11583621; IDA PMID:17884155; IDA PMID:18628956
- MED22 (mediator complex subunit 22): involved in, NAS PMID:11559591
- TAF7 (TATA-box binding protein associated factor 7): involved in, IDA PMID:17884155
- MED14 (mediator complex subunit 14): involved in, NAS PMID:11559591; IDA PMID:12218053
- MED13 (mediator complex subunit 13): involved in, IDA PMID:12218053
- MED25 (mediator complex subunit 25): involved in, NAS PMID:11559591
- PAXIP1 (PAX interacting protein 1): involved in, IMP PMID:17925232; ISS; IBA; IEA

Complexes and other annotated entities (4):
- General transcription factor complex TFIID: involved in, IDA PMID:17884155
- Core mediator complex: involved in, NAS PMID:11559591
- General transcription factor complex TFIIA: involved in, IDA PMID:11030333
- General transcription factor complex TFIID, TAF4B variant: involved in, IDA PMID:17884155

Further genes annotated to more specific terms (4):
CAND1, CREB1, PSMC6, TP53

GO term: positive regulation of transcription initiation by RNA polymerase II
Any process that increases the rate, frequency or extent of a process involved in starting transcription from an RNA polymerase II promoter.
Identifier: GO:0060261
Synonyms: positive regulation of transcription initiation from RNA polymerase II promoter
Parent terms: is a positive regulation of transcription by RNA polymerase II; is a regulation of transcription initiation by RNA polymerase II; is a positive regulation of DNA-templated transcription initiation
Regulates: positively regulates transcription initiation at RNA polymerase II promoter
Child terms with annotated genes: positive regulation of RNA polymerase II transcription preinitiation complex assembly (5)
